# postsynaptic neurotransmitter receptor diffusion trapping

Organism: Danio rerio
Source: Gene Ontology annotations
Aspect: biological process
Evidence codes: IBA biological aspect of ancestor

The process by which diffusing neurotransmitter receptor becomes trapped at the postsynaptic specialization membrane. This is typically due to interaction with components of the post-synaptic specialization.

Genes annotated directly: involved in, IBA (7):
cacng2b, cacng3b, cacng4b, cacng5a, cacng7a, cacng8a, cacng8b

Identifier: GO:0098970
Parent terms: is a receptor localization to synapse; is a regulation of postsynaptic membrane neurotransmitter receptor levels; is a neurotransmitter receptor diffusion trapping
